# Ventral lateral ganglionic eminence precursor cell, Lateral ganglionic eminence

Organism: Homo sapiens
Source: CellMarker 2.0
Tissue: Lateral ganglionic eminence
Condition: normal

Marker genes (5):
- EBF1 (EBF transcription factor 1): experiment (PMID 34737447)
- IGFBP5 (insulin like growth factor binding protein 5): experiment (PMID 34737447)
- ISL1 (ISL LIM homeobox 1): experiment (PMID 34737447)
- TAC1 (tachykinin precursor 1): experiment (PMID 34737447)
- ZNF503 (zinc finger protein 503): experiment (PMID 34737447)

Papers: Interneuron origin and molecular diversity in the human fetal brain. Nature neuroscience 2021 (PMID 34737447)
